Organism: Homo sapiens
Source: Harmonizome dataset GO Biological Process Annotations 2015 (part 1 of 2)
Set type: biological process

Genes (4064):
A3GALT2, A4GALT, A4GNT, AAAS, AADAT, AANAT, AASDHPPT, ABCB11, ABCB6, ABCC5, ABCF1, ABHD5, ABLIM2, ABLIM3, ABRA, ABT1, ABTB1, ACAA2, ACACA, ACACB, ACAD8, ACADM, ACAT1, ACBD3, ACCS,
ACCSL, ACE2, ACER1, ACER2, ACER3, ACHE, ACLY, ACOT7, ACOT8, ACOX2, ACSF3, ACSL1, ACSL3, ACSL4, ACSL5, ACSL6, ACSM1, ACSM3, ACSS1, ACSS2, ACTL6A, ACTL6B, ACTR5, ACTR8, ADA,
ADA2, ADAMTS3, ADCY1, ADCY10, ADCY2, ADCY3, ADCY4, ADCY5, ADCY6, ADCY7, ADCY8, ADCY9, ADI1, ADIRF, ADK, ADM, ADNP, ADNP2, ADORA2A, ADRA2A, ADRM1, ADSL, ADSS1, ADSS2, AEBP1,
AEBP2, AFF3, AFF4, AFMID, AGK, AGL, AGMAT, AGMO, AGO1, AGO2, AGPAT1, AGPAT2, AGPAT3, AGPAT4, AGPAT5, AGPS, AGRN, AGTR2, AGXT, AGXT2, AHCY, AHR, AHRR, AIRE, AJUBA,
AK1, AK2, AK3, AK5, AK7, AK8, AK9, AKIRIN2, AKNA, AKR1A1, AKR1B1, AKR1C3, AKR1C4, AKR1D1, AKT1, AKT2, ALAD, ALAS1, ALAS2, ALDH18A1, ALDH1A2, ALDH1A3, ALDH1L1, ALDH1L2, ALDH2,
ALDH4A1, ALDH7A1, ALDH8A1, ALDH9A1, ALDOA, ALDOB, ALDOC, ALG1, ALG10, ALG10B, ALG11, ALG12, ALG13, ALG14, ALG2, ALG3, ALG5, ALG6, ALG8, ALG9, ALKBH4, ALOX12, ALOX12B, ALOX15, ALOX15B,
ALOX5, ALOX5AP, ALOXE3, ALX1, ALX3, ALX4, ALYREF, AMACR, AMD1, AMPD1, AMPD2, AMPD3, ANG, ANGPT1, ANK1, ANP32A, AOPEP, AP3D1, APBB1, APEX1, APIP, APMAP, APOA1, APOA2, APOA5,
APOB, APOBEC1, APOE, APRT, AQP1, AR, ARF1, ARF3, ARG1, ARG2, ARGFX, ARGLU1, ARHGAP22, ARHGAP35, ARID1A, ARID1B, ARID2, ARID3A, ARID3B, ARID3C, ARID4A, ARID4B, ARID5A, ARID5B, ARNT,
ARNT2, ARRB1, ARRB2, ARX, ASCC1, ASCC2, ASCC3, ASCL1, ASCL2, ASCL3, ASCL4, ASF1A, ASF1B, ASH1L, ASH2L, ASIP, ASL, ASMT, ASNS, ASNSD1, ASPDH, ASS1, ASXL1, ASXL2, ASXL3,
ATAD2, ATF1, ATF2, ATF3, ATF4, ATF5, ATF6, ATF6B, ATF7, ATF7IP, ATF7IP2, ATG16L1, ATG16L2, ATG5, ATG7, ATIC, ATM, ATMIN, ATN1, ATOH1, ATOH7, ATOH8, ATP1B4, ATP5F1A, ATP5F1B,
ATP5F1C, ATP5F1D, ATP5F1E, ATP5IF1, ATP5MC1, ATP5MC2, ATP5MC3, ATP5ME, ATP5MF, ATP5MG, ATP5MGL, ATP5PB, ATP5PD, ATP5PF, ATP5PO, ATP6V0A1, ATP6V0A2, ATP6V0A4, ATP7A, ATR, ATRIP, ATRX, ATXN1, ATXN1L, ATXN3,
ATXN3L, ATXN7, ATXN7L3, AURKAIP1, AWAT2, AZIN1, AZIN2, B3GALNT1, B3GALT1, B3GALT2, B3GALT6, B3GAT3, B3GNT1, B3GNT2, B3GNT3, B3GNT4, B3GNT5, B3GNT6, B3GNT7, B3GNT8, B4GALNT1, B4GALT1, B4GALT2, B4GALT3, B4GALT4,
B4GALT5, B4GALT6, B4GALT7, BAAT, BACH1, BACH2, BAHD1, BANP, BARHL1, BARHL2, BARX1, BARX2, BATF, BATF2, BATF3, BAZ1A, BAZ1B, BAZ2A, BAZ2B, BBOX1, BBX, BCAN, BCAS3, BCAT1, BCAT2,
BCL11A, BCL11B, BCL3, BCL6, BCL9L, BCLAF1, BCO1, BCOR, BCORL1, BDH1, BDH2, BDP1, BGN, BHLHA15, BHLHA9, BHLHE22, BHLHE23, BHLHE40, BHLHE41, BHMT, BHMT2, BIRC2, BIRC5, BMAL1, BMAL2,
BMPR1A, BMPR1B, BMPR2, BNC1, BNC2, BPNT2, BPTF, BRCA1, BRD2, BRD3, BRD4, BRD7, BRD8, BRD9, BRDT, BRF1, BRF2, BRMS1, BRMS1L, BRPF1, BRWD1, BSX, BTF3, BTG2, BTK,
BUD23, BZW1, C1D, C1QBP, C5AR1, CACNA1H, CAD, CALCOCO1, CALCRL, CAMTA1, CAMTA2, CAND2, CANT1, CARF, CARM1, CARNS1, CASP8AP2, CASZ1, CAVIN1, CAVIN4, CBFA2T3, CBFB, CBR4, CBX2, CBX3,
CBX4, CBX6, CBX7, CBX8, CC2D1A, CC2D1B, CCAR1, CCDC59, CCDC85B, CCDC88A, CCN2, CCNC, CCND1, CCNH, CCNK, CCNL1, CCNL2, CCNT1, CCNT2, CD74, CD81, CDA, CDC25A, CDC25C, CDC40,
CDC45, CDC5L, CDC6, CDC7, CDC73, CDCA7, CDCA7L, CDIPT, CDK1, CDK2, CDK2AP1, CDK7, CDK8, CDK9, CDKAL1, CDKN2B, CDKN2D, CDO1, CDS1, CDS2, CDT1, CDX2, CDX4, CDYL, CEBPA,
CEBPB, CEBPD, CEBPE, CEBPG, CEBPZ, CENPF, CENPU, CEPT1, CERS1, CERS2, CERS3, CERS4, CERS5, CERS6, CERT1, CFTR, CGAS, CGGBP1, CH25H, CHAF1A, CHAF1B, CHAT, CHCHD1, CHCHD10, CHCHD3,
CHD1, CHD2, CHD3, CHD4, CHD5, CHD6, CHD7, CHD8, CHD9, CHDH, CHEK1, CHEK2, CHKA, CHKB, CHMP1A, CHPF, CHPF2, CHPT1, CHRAC1, CHST1, CHST10, CHST11, CHST12, CHST13, CHST14,
CHST15, CHST2, CHST3, CHST5, CHST6, CHST7, CHST8, CHST9, CHSY1, CHSY3, CHTF18, CHTOP, CHURC1, CIAO1, CIAO2A, CIAO2B, CIAO3, CIAPIN1, CIART, CIC, CIDEA, CIDEC, CIITA, CINP, CIPC,
CIRSR, CITED1, CITED2, CITED4, CKM, CLN8, CLOCK, CLP1, CLSPN, CMAS, CMPK1, CMPK2, CNBP, CNDP2, CNOT1, CNOT10, CNOT11, CNOT12, CNOT2, CNOT3, CNOT6, CNOT6L, CNOT7, CNOT8, CNOT9,
COASY, COG2, COL1A1, COL4A2, COL5A1, COMMD1, COMMD10, COMMD2, COMMD3, COMMD4, COMMD5, COMMD6, COMMD7, COMMD8, COMMD9, COMT, COPRS, COPS2, COPS5, COQ2, COQ3, COQ4, COQ5, COQ6, COQ7,
COQ8A, COQ9, COX10, COX15, CPEB3, CPOX, CPS1, CPSF1, CPSF2, CPSF3, CPSF7, CRCP, CREB1, CREB3, CREB3L1, CREB3L2, CREB3L3, CREB3L4, CREB5, CREBBP, CREBL2, CREBRF, CREBZF, CREM, CRH,
CRLS1, CRPPA, CRTC1, CRTC2, CRTC3, CRX, CRY1, CRY2, CSAD, CSGALNACT1, CSGALNACT2, CSNK1G2, CSNK2A1, CSNK2A2, CSPG4, CSPG5, CSRNP1, CSRNP2, CSRNP3, CSTF1, CSTF2, CSTF3, CTBP1, CTBP2, CTCF,
CTCFL, CTDP1, CTH, CTNNB1, CTNND1, CTNND2, CTNS, CTPS1, CTPS2, CTR9, CTSA, CUX1, CUX2, CWH43, CXXC1, CYB5R1, CYB5R2, CYB5R3, CYBA, CYBB, CYLD, CYP11A1, CYP11B1, CYP11B2, CYP17A1,
CYP19A1, CYP1A1, CYP1A2, CYP1B1, CYP21A2, CYP27A1, CYP27B1, CYP2R1, CYP39A1, CYP3A4, CYP46A1, CYP4F12, CYP4F2, CYP51A1, CYP7A1, CYP7B1, CYP8B1, CYTL1, DACH2, DAGLA, DAGLB, DAO, DAP3, DAPK3, DARS1,
DAXX, DBF4, DBH, DBP, DCAF1, DCAKD, DCANP1, DCK, DCN, DCT, DCTD, DDAH2, DDC, DDI2, DDIT3, DDN, DDOST, DDT, DDX1, DDX17, DDX21, DDX3X, DDX5, DDX54, DEAF1,
DECR2, DEDD, DEDD2, DEGS1, DEGS2, DEK, DENND4A, DEPDC1, DGAT1, DGAT2, DGKE, DGUOK, DHCR24, DHCR7, DHDDS, DHFR, DHFR2, DHODH, DHPS, DHRS9, DHX36, DHX38, DIDO1, DIO1, DIO2,
DIO3, DKC1, DLX5, DMAC2L, DMAP1, DMBX1, DMD, DMRT1, DMRT2, DMRT3, DMRTA1, DMRTB1, DMRTC2, DMTF1, DNA2, DNAJA3, DNAJC2, DNAJC24, DNMT1, DNTT, DNTTIP1, DNTTIP2, DOHH, DOLK, DOLPP1,
DPAGT1, DPF1, DPF2, DPF3, DPH1, DPH2, DPH3, DPH5, DPH6, DPH7, DPM1, DPM2, DPM3, DPPA2, DPPA4, DPRX, DPY30, DPYD, DR1, DRAP1, DRG1, DRGX, DSCC1, DSE, DSEL,
DTD1, DTL, DTX1, DTYMK, DUOX1, DUOX2, DUT, DUX1, DUX4L4, DUXA, DVL1, DVL2, DYNLL1, E2F1, E2F2, E2F3, E2F4, E2F5, E2F6, E2F7, E2F8, E4F1, EAF1, EAF2, EBF1,
EBF2, EBF3, EBF4, EBP, ECD, EDF1, EDN1, EDN2, EDRF1, EED, EEF1A1, EEF1A2, EEF1B2, EEF1D, EEF1G, EEF2, EEFSEC, EFCAB6, EFL1, EGF, EGFR, EGR1, EGR2, EGR3, EGR4,
EHF, EID1, EID2, EID2B, EID3, EIF1AX, EIF2AK2, EIF2AK3, EIF2B1, EIF2B2, EIF2B3, EIF2B4, EIF2B5, EIF2S1, EIF2S2, EIF2S3, EIF3A, EIF3B, EIF3C, EIF3D, EIF3E, EIF3F, EIF3G, EIF3H, EIF3I,
EIF3J, EIF3K, EIF4A1, EIF4A2, EIF4B, EIF4E, EIF4EBP1, EIF4EBP2, EIF4G1, EIF4H, EIF5, EIF5A, EIF5A2, EIF5AL1, EIF5B, ELF1, ELF2, ELF3, ELF4, ELF5, ELK1, ELK3, ELK4, ELL, ELL2,
ELL3, ELOA, ELOA2, ELOA3BP, ELOA3DP, ELOB, ELOC, ELOF1, ELOVL1, ELOVL2, ELOVL3, ELOVL4, ELOVL5, ELOVL6, ELOVL7, ELP1, ELP2, ELP3, ELP4, ELP5, ELP6, EMSY, ENO1, ENO2, ENO3,
ENOPH1, ENTPD8, ENY2, EOMES, EP300, EPAS1, EPC1, EPC2, EPO, ERBB2, ERBB4, ERCC2, ERCC3, ERCC6, EREG, ERF, ERG, ERG28, ERN1, ERN2, ESF1, ESR1, ESR2, ESRRA, ESRRB,
ESRRG, ESX1, ETF1, ETNK1, ETNK2, ETS1, ETS2, ETV1, ETV2, ETV3, ETV3L, ETV4, ETV5, ETV6, ETV7, EWSR1, EXT1, EXT2, EXTL1, EXTL2, EXTL3, EYA1, EYA2, EYA3, EYA4,
EZH1, EZH2, FA2H, FAAP20, FABP5, FADS1, FADS2, FADS3, FADS6, FAM111A, FAM120B, FAM170A, FAR1, FAR2, FARSB, FASLG, FASN, FAXDC2, FBP1, FBP2, FCER1A, FDFT1, FDPS, FDX1, FDX2,
FDXR, FECH, FEN1, FERD3L, FEV, FEZF1, FEZF2, FGF2, FGFR1, FHIT, FHL2, FIG4, FIGLA, FITM1, FITM2, FIZ1, FLAD1, FLI1, FLII, FLNA, FMOD, FOS, FOSB, FOSL1, FOSL2,
FOXA1, FOXA2, FOXA3, FOXB1, FOXB2, FOXC1, FOXC2, FOXD1, FOXD2, FOXD3, FOXD4, FOXD4L1, FOXD4L3, FOXD4L4, FOXD4L5, FOXD4L6, FOXE1, FOXE3, FOXF1, FOXF2, FOXG1, FOXH1, FOXI1, FOXI2, FOXI3,
FOXJ1, FOXJ2, FOXJ3, FOXK1, FOXK2, FOXL1, FOXL2, FOXM1, FOXN1, FOXN2, FOXN3, FOXN4, FOXO1, FOXO3, FOXO4, FOXP1, FOXP2, FOXP3, FOXP4, FOXQ1, FOXR1, FOXR2, FOXS1, FPGS, FRYL,
FSHB, FSTL3, FTSJ1, FUBP1, FUBP3, FURIN, FUT3, FUT8, FXN, FYRD1, G6PC1, G6PC2, G6PC3, G6PD, GABPA, GABPB1, GABPB2, GAD1, GAD2, GADD45GIP1, GAL3ST1, GAL3ST2, GAL3ST3, GAL3ST4, GALNT2,
GALNT5, GAMT, GAPDH, GAPDHS, GARS1, GART, GATA1, GATA2, GATA3, GATA4, GATA5, GATA6, GATAD2A, GATAD2B, GATB, GATC, GATM, GBA1, GBE1, GBF1, GBGT1, GBX1, GBX2, GCAT, GCDH,
GCFC2, GCH1, GCHFR, GCK, GCLC, GCLM, GCM1, GCM2, GCN1, GCNT1, GFI1, GFI1B, GFM1, GFM2, GFPT1, GFPT2, GFUS, GGCT, GGPS1, GGT1, GGT5, GGT6, GGT7, GGTLC1, GGTLC2,
GINS3, GK, GLB1, GLCE, GLI1, GLI2, GLI3, GLIS1, GLIS2, GLIS3, GLS, GLS2, GLT1D1, GLUD1, GLUD2, GLUL, GMDS, GMEB1, GMEB2, GMPPA, GMPPB, GMPR, GMPR2, GMPS, GNE,
GNPAT, GNPNAT1, GOLPH3, GOT1, GOT1L1, GOT2, GPAM, GPAT2, GPAT3, GPAT4, GPBP1, GPBP1L1, GPC1, GPC2, GPC3, GPC4, GPC5, GPC6, GPCPD1, GPD1, GPD1L, GPD2, GPHN, GPI, GPR143,
GPR37, GPT, GPT2, GRHL1, GRHL2, GRHL3, GSPT2, GSS, GSTA1, GSTA2, GSTA3, GSTA4, GSTM1, GSTM2, GSTM3, GSTM4, GSTM5, GSTO1, GSTO2, GSTP1, GSTT1, GSTZ1, GSX1, GSX2, GTF2A1,
GTF2A1L, GTF2A2, GTF2B, GTF2E1, GTF2E2, GTF2F1, GTF2F2, GTF2H1, GTF2H3, GTF2H4, GTF2H5, GTF2I, GTF2IRD1, GTF2IRD2, GTF2IRD2B, GTF3A, GTF3C1, GTF3C2, GTF3C3, GTF3C4, GTF3C5, GTF3C6, GUCA2B, GUCY1A1, GUCY1A2,
GUCY1B1, GUCY2C, GUCY2D, GUCY2F, GUF1, GUK1, GYG1, GYG2, GYS1, GYS2, GZF1, HAAO, HABP4, HACD1, HACD2, HACD3, HACD4, HACE1, HADHA, HADHB, HAGH, HAL, HAND1, HAND2, HARS1,
HARS2, HAS1, HAS2, HAS3, HBP1, HBS1L, HCFC1, HDAC1, HDAC10, HDAC11, HDAC2, HDAC3, HDAC4, HDAC5, HDAC6, HDAC7, HDAC8, HDAC9, HDC, HDGF, HDGFL2, HELB, HELLS, HELT, HELZ2,
HES1, HES2, HES3, HES4, HES5, HES6, HES7, HESX1, HEXB, HEXIM1, HEXIM2, HEY1, HEY2, HEYL, HFE, HHEX, HIC1, HIC2, HIF1A, HIF1AN, HIF3A, HINFP, HINT1, HINT2, HIP1,
HIPK1, HIPK2, HIPK3, HIRA, HIVEP1, HIVEP2, HIVEP3, HLF, HLTF, HLX, HMBOX1, HMBS, HMG20A, HMG20B, HMGA1, HMGA2, HMGCL, HMGCLL1, HMGCR, HMGCS1, HMGCS2, HMGN5, HMX1, HMX2, HMX3,
HNF1A, HNF1B, HNF4A, HNF4G, HNRNPD, HNRNPDL, HNRNPK, HNRNPUL1, HOGA1, HOMEZ, HOPX, HOXA1, HOXA10, HOXA11, HOXA13, HOXA2, HOXA3, HOXA4, HOXA5, HOXA6, HOXA7, HOXA9, HOXB1, HOXB13, HOXB2,
HOXB3, HOXB4, HOXB5, HOXB6, HOXB7, HOXB8, HOXB9, HOXC10, HOXC11, HOXC12, HOXC13, HOXC4, HOXC5, HOXC6, HOXC8, HOXC9, HOXD1, HOXD10, HOXD11, HOXD12, HOXD13, HOXD3, HOXD4, HOXD8, HOXD9,
HPGDS, HPRT1, HR, HS2ST1, HS3ST1, HS3ST2, HS3ST3A1, HS3ST3B1, HS3ST5, HS6ST1, HS6ST2, HSCB, HSD11B1, HSD11B2, HSD17B1, HSD17B11, HSD17B12, HSD17B2, HSD17B3, HSD17B4, HSD17B6, HSD17B7, HSD17B8, HSD3B1, HSD3B2,
HSD3B7, HSF1, HSF2, HSF2BP, HSF4, HSF5, HSPA8, HSPG2, HTATSF1, HTR2B, HTR2C, HTT, HUS1, HYAL1, IARS2, IBA57, ICE1, ICE2, ID1, ID2, ID3, ID4, IDI1, IDI2, IDO1,
IFI16, IFT57, IGF1, IGF2BP3, IGHMBP2, IKBKG, IKZF1, IKZF2, IKZF3, IKZF4, IKZF5, IL10, IL16, IL1B, IL33, ILF2, ILF3, IMPA1, IMPA2, IMPDH1, IMPDH2, ING2, ING3, ING4, ING5,
INHA, INHBA, INO80B, INO80C, INO80D, INO80E, INPP4A, INPP4B, INPP5D, INPP5E, INPP5J, INPP5K, INPPL1, INSIG1, INSIG2, INSM1, INSM2, IP6K3, IPMK, IRAK1BP1, IREB2, IRF1, IRF2, IRF2BP1, IRF2BP2,
IRF3, IRF4, IRF5, IRF6, IRF7, IRF8, IRF9, IRX3, IRX5, ISCA1, ISCA2, ISCU, ISX, ISYNA1, ITGB1BP1, ITGB3BP, IVNS1ABP, IWS1, JADE1, JARID2, JAZF1, JDP2, JMJD1C, JMJD6, JUN,
JUNB, JUND, KANK1, KANK2, KARS1, KAT2A, KAT2B, KAT5, KAT6A, KAT6B, KAT7, KAT8, KCNIP3, KCTD1, KCTD13, KDM1A, KDM1B, KDM2A, KDM2B, KDM3A, KDM3B, KDM4A, KDM4B, KDM4C, KDM4D,
KDM4E, KDM5A, KDM5B, KDM5C, KDM7A, KDM8, KDSR, KEAP1, KERA, KGD4, KHDRBS1, KHDRBS2, KHDRBS3, KHSRP, KIN, KLF1, KLF10, KLF11, KLF12, KLF13, KLF15, KLF16, KLF17, KLF2, KLF3,
KLF4, KLF5, KLF6, KLF7, KLF8, KLF9, KLHL31, KMO, KMT2A, KMT2B, KMT2C, KMT2D, KMT2E, KMT5A, KMT5B, KMT5C, KYAT1, KYAT3, KYNU, L3MBTL1, L3MBTL2, L3MBTL3, L3MBTL4, LALBA, LARGE1,
LBH, LBR, LBX1, LBX2, LCAT, LCLAT1, LCOR, LCORL, LDB1, LDHC, LEF1, LEO1, LEP, LGSN, LHB, LHX1, LHX2, LHX3, LHX4, LHX5, LHX6, LHX8, LIAS, LIF, LIG1,
LIG3, LIG4, LIMD1, LIN52, LIN54, LIN9, LIPC, LIPT2, LITAF, LMCD1, LMO2, LMO3, LMO4, LMX1A, LMX1B, LOXL2, LPCAT1, LPCAT2, LPCAT3, LPCAT4, LPGAT1, LPIN1, LPIN2, LPIN3, LPL,
LPXN, LRIF1, LRPPRC, LRRFIP1, LSM10, LSM11, LSS, LTA4H, LTC4S, LTF, LUM, LYL1, LZTS1, MACC1, MAD2L2, MAF, MAF1, MAFA, MAFB, MAFF, MAFG, MAFK, MAGEA1, MAGOH, MAK,
MAML1, MAML2, MAML3, MAMLD1, MAMSTR, MAOA, MAOB, MAP2K6, MAP3K7, MAP3K9, MAPDA, MAPK1, MAPK11, MAPK12, MAPK13, MAPK14, MAPK3, MAT1A, MAT2A, MAT2B, MAX, MAZ, MBD1, MBD2, MBD3,
MBD3L1, MBD3L3, MBD3L4, MBOAT1, MBOAT2, MBOAT7, MBTD1, MC1R, MCAT, MCIDAS, MCM10, MCM2, MCM3, MCM3AP, MCM4, MCM5, MCM6, MCM7, MCM8, MCM9, MCMBP, MCMDC2, MCRS1, MCTS1, MDFIC,
MDH1, MDH2, ME1, MEAF6, MECOM, MECP2, MECR, MED1, MED10, MED11, MED12, MED12L, MED13, MED13L, MED14, MED15, MED16, MED17, MED18, MED19, MED20, MED21, MED22, MED23, MED24,
MED25, MED26, MED27, MED28, MED29, MED30, MED31, MED4, MED6, MED7, MED8, MED9, MEF2A, MEF2C, MEF2D, MEIS1, MEIS2, MEN1, MEOX1, MEOX2, MESP1, MESP2, METTL17, MGA, MGAT2,
MGLL, MGME1, MGST1, MGST2, MGST3, MIDEAS, MIER1, MIER2, MIER3, MIF, MITF, MIXL1, MKX, MLF1, MLLT1, MLLT10, MLLT3, MLX, MLXIP, MLXIPL, MLYCD, MMAA, MMAB, MMACHC, MMP7,
MMS19, MNAT1, MNDA, MNT, MNX1, MOCOS, MOCS1, MOCS2, MOCS3, MOGAT1, MOGAT2, MOGAT3, MORF4L1, MORF4L2, MOV10, MPDU1, MPHOSPH8, MPI, MPO, MPPE1, MPST, MRE11, MRGBP, MRI1, MRPL1,
MRPL10, MRPL11, MRPL12, MRPL13, MRPL14, MRPL15, MRPL16, MRPL17, MRPL18, MRPL19, MRPL2, MRPL20, MRPL21, MRPL22, MRPL23, MRPL24, MRPL27, MRPL28, MRPL3, MRPL30, MRPL32, MRPL33, MRPL34, MRPL35, MRPL36,
MRPL37, MRPL38, MRPL39, MRPL4, MRPL40, MRPL41, MRPL42, MRPL43, MRPL44, MRPL46, MRPL47, MRPL48, MRPL49, MRPL50, MRPL51, MRPL52, MRPL53, MRPL54, MRPL55, MRPL57, MRPL58, MRPL9, MRPS10, MRPS11, MRPS12,
MRPS14, MRPS15, MRPS16, MRPS17, MRPS18A, MRPS18B, MRPS18C, MRPS2, MRPS21, MRPS22, MRPS23, MRPS24, MRPS25, MRPS26, MRPS27, MRPS28, MRPS30, MRPS31, MRPS33, MRPS34, MRPS35, MRPS5, MRPS6, MRPS7, MRPS9,
MRRF, MRTFA, MRTFB, MSC, MSGN1, MSL3, MSMO1, MSX1, MSX2, MT-ATP6, MT-ATP8, MTA1, MTAP, MTERF1, MTERF2, MTERF3, MTERF4, MTF1, MTFMT, MTHFD1, MTHFD1L, MTHFD2, MTHFD2L, MTHFR, MTIF2,
MTIF3, MTM1, MTMR1, MTMR14, MTMR2, MTMR3, MTMR4, MTMR6, MTMR7, MTPAP, MTR, MTRF1L, MTRR, MVD, MVK, MXD1, MXD3, MXD4, MXI1, MYB, MYBBP1A, MYBL1, MYBL2, MYC, MYCBP,
MYCBP2, MYEF2, MYF5, MYF6, MYNN, MYO5A, MYOCD, MYOD1, MYOG, MYPOP, MYRF, MYSM1, MYT1, MYT1L, MZF1, NAA15, NAB1, NAB2, NACA, NACC1, NACC2, NADK, NADK2, NADSYN1, NAGS,
NAMPT, NANOG, NANP, NANS, NAP1L1, NAPRT, NASP, NAT14, NCAN, NCBP1, NCBP2, NCF1, NCOA1, NCOA2, NCOA3, NCOA4, NCOA5, NCOA6, NCOA7, NCOR1, NCOR2, NDN, NDOR1, NDST1, NDST2,
NDST3, NDST4, NDUFA10, NDUFAB1, NDUFAF6, NEDD4L, NELFA, NELFB, NELFCD, NELFE, NEU1, NEU2, NEU3, NEU4, NEUROD1, NEUROD2, NEUROD4, NEUROD6, NEUROG1, NEUROG2, NEUROG3, NEXMIF, NFAT5, NFATC1, NFATC2,
NFATC3, NFATC4, NFE2, NFE2L1, NFE2L2, NFE2L3, NFE4, NFIA, NFIB, NFIC, NFIL3, NFIX, NFKB1, NFKB2, NFKBIB, NFKBIZ, NFRKB, NFS1, NFU1, NFX1, NFXL1, NFYA, NFYB, NFYC, NHLH1,
NHLH2, NHLRC1, NIF3L1, NIFK, NIPSNAP2, NKAP, NKRF, NKX2-1, NKX2-2, NKX2-3, NKX2-5, NKX2-6, NKX2-8, NKX3-1, NKX3-2, NKX6-1, NKX6-3, NLK, NME1, NME3, NME4, NME5, NME6, NME7, NME8,
NME9, NMI, NMNAT1, NMNAT2, NMNAT3, NMRK1, NMRK2, NOA1, NOBOX, NOC2L, NOCT, NOL11, NOL8, NONO, NOS1, NOS2, NOS3, NOTCH1, NOTCH2, NOTCH3, NOTCH4, NOTO, NOXRED1, NPAS1, NPAS2,
NPAS3, NPAS4, NPAT, NPC1L1, NPL, NPM3, NPPA, NPPB, NPPC, NPR1, NPR2, NQO1, NR0B1, NR0B2, NR1D1, NR1D2, NR1H2, NR1H3, NR1H4, NR1I2, NR1I3, NR2C1, NR2C2, NR2C2AP, NR2E1

Gene set: biosynthetic process
The chemical reactions and pathways resulting in the formation of substances; typically the energy-requiring part of metabolism in which simpler substances are transformed into more complex ones. (Gene Ontology, GO_0009058)
Link: http://amigo.geneontology.org/amigo/term/GO:0009058
